Thyroid carcinoma
Homo sapiens, miEAA, MNDR precursor

microRNAs (507):
hsa-let-7a-1, hsa-let-7a-2, hsa-let-7a-3, hsa-let-7b, hsa-let-7c, hsa-let-7d, hsa-let-7e, hsa-let-7f-1, hsa-let-7f-2, hsa-let-7g, hsa-let-7i, hsa-mir-1-1, hsa-mir-1-2, hsa-mir-100, hsa-mir-101-1, hsa-mir-101-2, hsa-mir-103a-1, hsa-mir-103a-2, hsa-mir-103b-1, hsa-mir-103b-2, hsa-mir-105-1, hsa-mir-105-2, hsa-mir-106a, hsa-mir-106b, hsa-mir-107,
hsa-mir-10a, hsa-mir-10b, hsa-mir-1181, hsa-mir-1183, hsa-mir-1202, hsa-mir-1207, hsa-mir-122, hsa-mir-1224, hsa-mir-1227, hsa-mir-1228, hsa-mir-1229, hsa-mir-1231, hsa-mir-1233-1, hsa-mir-1233-2, hsa-mir-1234, hsa-mir-124-1, hsa-mir-124-2, hsa-mir-124-3, hsa-mir-1245a, hsa-mir-1245b, hsa-mir-1246, hsa-mir-1249, hsa-mir-1256, hsa-mir-125a, hsa-mir-125b-1,
hsa-mir-125b-2, hsa-mir-126, hsa-mir-1260a, hsa-mir-1266, hsa-mir-127, hsa-mir-1271, hsa-mir-1273c, hsa-mir-128-1, hsa-mir-128-2, hsa-mir-1285-1, hsa-mir-1285-2, hsa-mir-1286, hsa-mir-129-1, hsa-mir-129-2, hsa-mir-1290, hsa-mir-1293, hsa-mir-1296, hsa-mir-1297, hsa-mir-1299, hsa-mir-1301, hsa-mir-1302-1, hsa-mir-1302-2, hsa-mir-1302-3, hsa-mir-1302-4, hsa-mir-1302-5,
hsa-mir-1302-6, hsa-mir-1302-7, hsa-mir-1302-8, hsa-mir-1303, hsa-mir-1305, hsa-mir-130a, hsa-mir-130b, hsa-mir-132, hsa-mir-1322, hsa-mir-1323, hsa-mir-133a-1, hsa-mir-133a-2, hsa-mir-134, hsa-mir-135a-1, hsa-mir-135a-2, hsa-mir-135b, hsa-mir-136, hsa-mir-137, hsa-mir-138-1, hsa-mir-138-2, hsa-mir-139, hsa-mir-140, hsa-mir-141, hsa-mir-142, hsa-mir-143,
hsa-mir-144, hsa-mir-145, hsa-mir-1469, hsa-mir-146a, hsa-mir-146b, hsa-mir-1471, hsa-mir-147a, hsa-mir-148a, hsa-mir-148b, hsa-mir-149, hsa-mir-151a, hsa-mir-151b, hsa-mir-152, hsa-mir-153-1, hsa-mir-153-2, hsa-mir-154, hsa-mir-155, hsa-mir-15a, hsa-mir-15b, hsa-mir-16-1, hsa-mir-16-2, hsa-mir-17, hsa-mir-181a-1, hsa-mir-181a-2, hsa-mir-181b-1,
hsa-mir-181b-2, hsa-mir-181c, hsa-mir-181d, hsa-mir-182, hsa-mir-1827, hsa-mir-183, hsa-mir-185, hsa-mir-186, hsa-mir-187, hsa-mir-188, hsa-mir-18a, hsa-mir-18b, hsa-mir-1909, hsa-mir-190a, hsa-mir-190b, hsa-mir-191, hsa-mir-1915, hsa-mir-192, hsa-mir-193a, hsa-mir-193b, hsa-mir-194-1, hsa-mir-194-2, hsa-mir-195, hsa-mir-196a-1, hsa-mir-196a-2,
hsa-mir-196b, hsa-mir-197, hsa-mir-198, hsa-mir-199a-1, hsa-mir-199a-2, hsa-mir-199b, hsa-mir-19a, hsa-mir-19b-1, hsa-mir-19b-2, hsa-mir-200a, hsa-mir-200b, hsa-mir-200c, hsa-mir-202, hsa-mir-204, hsa-mir-205, hsa-mir-206, hsa-mir-208a, hsa-mir-208b, hsa-mir-20a, hsa-mir-20b, hsa-mir-21, hsa-mir-210, hsa-mir-211, hsa-mir-2110, hsa-mir-212,
hsa-mir-214, hsa-mir-215, hsa-mir-216a, hsa-mir-216b, hsa-mir-217, hsa-mir-218-1, hsa-mir-218-2, hsa-mir-22, hsa-mir-221, hsa-mir-222, hsa-mir-223, hsa-mir-224, hsa-mir-2355, hsa-mir-23a, hsa-mir-24-1, hsa-mir-24-2, hsa-mir-25, hsa-mir-26a-1, hsa-mir-26a-2, hsa-mir-26b, hsa-mir-27a, hsa-mir-27b, hsa-mir-28, hsa-mir-2861, hsa-mir-296,
hsa-mir-297, hsa-mir-298, hsa-mir-299, hsa-mir-29a, hsa-mir-29b-1, hsa-mir-29b-2, hsa-mir-29c, hsa-mir-300, hsa-mir-301a, hsa-mir-301b, hsa-mir-302a, hsa-mir-302b, hsa-mir-302c, hsa-mir-302d, hsa-mir-302e, hsa-mir-302f, hsa-mir-30a, hsa-mir-30b, hsa-mir-30c-1, hsa-mir-30c-2, hsa-mir-30d, hsa-mir-30e, hsa-mir-31, hsa-mir-3130-1, hsa-mir-3130-2,
hsa-mir-3148, hsa-mir-3151, hsa-mir-3163, hsa-mir-3179-1, hsa-mir-3179-2, hsa-mir-3179-3, hsa-mir-3186, hsa-mir-3196, hsa-mir-32, hsa-mir-320b-1, hsa-mir-320b-2, hsa-mir-320c-1, hsa-mir-320c-2, hsa-mir-320d-1, hsa-mir-320d-2, hsa-mir-320e, hsa-mir-323a, hsa-mir-323b, hsa-mir-324, hsa-mir-325, hsa-mir-328, hsa-mir-329-1, hsa-mir-329-2, hsa-mir-330, hsa-mir-331,
hsa-mir-335, hsa-mir-337, hsa-mir-338, hsa-mir-339, hsa-mir-33a, hsa-mir-33b, hsa-mir-340, hsa-mir-342, hsa-mir-345, hsa-mir-34a, hsa-mir-34b, hsa-mir-34c, hsa-mir-361, hsa-mir-362, hsa-mir-363, hsa-mir-365a, hsa-mir-365b, hsa-mir-367, hsa-mir-369, hsa-mir-370, hsa-mir-371a, hsa-mir-372, hsa-mir-373, hsa-mir-374a, hsa-mir-374b,
hsa-mir-375, hsa-mir-376a-1, hsa-mir-376a-2, hsa-mir-376b, hsa-mir-376c, hsa-mir-377, hsa-mir-378a, hsa-mir-378b, hsa-mir-378d-1, hsa-mir-378d-2, hsa-mir-378e, hsa-mir-378f, hsa-mir-378g, hsa-mir-378h, hsa-mir-378i, hsa-mir-379, hsa-mir-381, hsa-mir-382, hsa-mir-383, hsa-mir-384, hsa-mir-3940, hsa-mir-409, hsa-mir-410, hsa-mir-411, hsa-mir-422a,
hsa-mir-423, hsa-mir-424, hsa-mir-425, hsa-mir-4257, hsa-mir-4306, hsa-mir-431, hsa-mir-432, hsa-mir-433, hsa-mir-448, hsa-mir-449b, hsa-mir-449c, hsa-mir-450a-1, hsa-mir-450a-2, hsa-mir-450b, hsa-mir-451b, hsa-mir-452, hsa-mir-454, hsa-mir-455, hsa-mir-483, hsa-mir-484, hsa-mir-485, hsa-mir-487a, hsa-mir-487b, hsa-mir-488, hsa-mir-489,
hsa-mir-490, hsa-mir-491, hsa-mir-492, hsa-mir-493, hsa-mir-494, hsa-mir-495, hsa-mir-497, hsa-mir-498, hsa-mir-499a, hsa-mir-499b, hsa-mir-500a, hsa-mir-500b, hsa-mir-501, hsa-mir-502, hsa-mir-503, hsa-mir-504, hsa-mir-505, hsa-mir-506, hsa-mir-507, hsa-mir-508, hsa-mir-509-1, hsa-mir-509-2, hsa-mir-509-3, hsa-mir-510, hsa-mir-512-1,
hsa-mir-512-2, hsa-mir-513a-1, hsa-mir-513a-2, hsa-mir-513b, hsa-mir-513c, hsa-mir-514a-1, hsa-mir-514a-2, hsa-mir-514a-3, hsa-mir-515-1, hsa-mir-515-2, hsa-mir-516a-1, hsa-mir-516a-2, hsa-mir-516b-1, hsa-mir-516b-2, hsa-mir-517a, hsa-mir-517c, hsa-mir-518a-1, hsa-mir-518a-2, hsa-mir-518b, hsa-mir-518c, hsa-mir-518e, hsa-mir-518f, hsa-mir-519a-1, hsa-mir-519a-2, hsa-mir-519b,
hsa-mir-519c, hsa-mir-519d, hsa-mir-519e, hsa-mir-520a, hsa-mir-520b, hsa-mir-520c, hsa-mir-520d, hsa-mir-520e, hsa-mir-520f, hsa-mir-520g, hsa-mir-520h, hsa-mir-521-1, hsa-mir-521-2, hsa-mir-522, hsa-mir-523, hsa-mir-524, hsa-mir-525, hsa-mir-526a-1, hsa-mir-526a-2, hsa-mir-526b, hsa-mir-527, hsa-mir-532, hsa-mir-539, hsa-mir-542, hsa-mir-544a,
hsa-mir-544b, hsa-mir-548a-1, hsa-mir-548a-2, hsa-mir-548a-3, hsa-mir-548b, hsa-mir-548c, hsa-mir-548d-1, hsa-mir-548d-2, hsa-mir-550a-1, hsa-mir-550a-2, hsa-mir-550a-3, hsa-mir-550b-1, hsa-mir-550b-2, hsa-mir-551a, hsa-mir-552, hsa-mir-557, hsa-mir-561, hsa-mir-564, hsa-mir-567, hsa-mir-569, hsa-mir-570, hsa-mir-571, hsa-mir-572, hsa-mir-574, hsa-mir-575,
hsa-mir-583, hsa-mir-584, hsa-mir-590, hsa-mir-591, hsa-mir-593, hsa-mir-595, hsa-mir-596, hsa-mir-598, hsa-mir-599, hsa-mir-601, hsa-mir-602, hsa-mir-603, hsa-mir-605, hsa-mir-608, hsa-mir-610, hsa-mir-612, hsa-mir-614, hsa-mir-615, hsa-mir-616, hsa-mir-617, hsa-mir-621, hsa-mir-622, hsa-mir-624, hsa-mir-625, hsa-mir-628,
hsa-mir-629, hsa-mir-630, hsa-mir-633, hsa-mir-636, hsa-mir-637, hsa-mir-638, hsa-mir-640, hsa-mir-642a, hsa-mir-642b, hsa-mir-646, hsa-mir-647, hsa-mir-648, hsa-mir-650, hsa-mir-652, hsa-mir-655, hsa-mir-657, hsa-mir-658, hsa-mir-659, hsa-mir-660, hsa-mir-661, hsa-mir-663a, hsa-mir-663b, hsa-mir-668, hsa-mir-671, hsa-mir-675,
hsa-mir-7-1, hsa-mir-7-2, hsa-mir-7-3, hsa-mir-708, hsa-mir-711, hsa-mir-718, hsa-mir-744, hsa-mir-758, hsa-mir-766, hsa-mir-767, hsa-mir-873, hsa-mir-874, hsa-mir-885, hsa-mir-9-1, hsa-mir-9-2, hsa-mir-9-3, hsa-mir-922, hsa-mir-92a-1, hsa-mir-92a-2, hsa-mir-92b, hsa-mir-93, hsa-mir-933, hsa-mir-938, hsa-mir-941-1, hsa-mir-941-3,
hsa-mir-941-4, hsa-mir-942, hsa-mir-95, hsa-mir-96, hsa-mir-98, hsa-mir-99a, hsa-mir-99b
